# AUTOIMMUNE DISEASE

Organism: Homo sapiens
Source: Enrichr library Jensen DISEASES Curated 2025
Set type: genes associated with a disease
Resource: http://diseases.jensenlab.org/

Genes (170):
IL6R, LTK, INS, PADI4, RASGRP1, TLE3, SLC26A4, IKZF3, HLA-DMB, PMS2, IL1RN, TNFSF4, C4A, TAGAP, SAA1, RCAN1, ATP2C1, PTGER4, IL23R, TNF, IKZF1, NCF2, HLA-DRB5, IL1R1, STING1,
TNFRSF13C, MBP, IL27, CD2, BLK, IL7R, TSBP1, CD28, TNFRSF13B, IL2, CCL2, AFF3, KLRK1, CARD9, TLR7, IL4, MTHFR, PTPRC, FCGR2B, FCGR2A, OAS1, ITGAM, STX17, IL1B, PIP4K2C,
ARID5B, C4B, PRDX5, ABCB1, TRAF3IP2, FLG, IL1R2, BTNL2, MEFV, RAET1L, ERBB3, CCL21, ULBP3, HLA-G, POU3F1, HLA-DPB1, CCN6, TNFRSF14, IRF5, TREX1, HLA-C, NLRP1, HLA-DRA, IL2RB, IL13,
IKZF4, IRAK1, REL, NOTCH4, CD81, PTPN2, SLC11A1, CTLA4, NFKB2, CARD14, CYP27B1, TNFAIP3, HLA-DRB1, XRCC6, NFKB1, IL1A, UBE2L3, GATA3, LACC1, XRCC5, TLR1, C5, IRF8, PDCD1, HLA-DQA1,
FAS, NFKBIL1, CD19, MICA, STAT4, DNASE1, IL10RB, IL6, TG, ERAP1, SPRED2, CCR6, CR2, PTPN22, HLA-B, KIF5A, IL6ST, IL2RA, IL12B, TSHR, CD58, RIPK1, TLR5, IFNG, NLRP3,
PXK, SUMO4, PRKCQ, ZFP36L1, HLA-DQA2, MIF, CLEC16A, LTA, ANKRD55, TRAF1, ITPR3, TTR, TYK2, HNF1A, CD247, HLA-A, HLA-DQB2, TRAF6, NOS3, LRBA, CD40, FOXP3, PRKCD, STAT3, IL21,
IL10RA, BANK1, RBPJ, DNASE1L3, IL16, SCGB3A2, ERAP2, PRDM1, CRP, MS4A1, CD5, AIRE, TNFRSF1A, ICOS, IL17A, RUNX1, SAA2, HLA-DQB1, HSPA1B, CCR5
